nucleotide-binding domain, leucine rich repeat containing receptor signaling pathway
Danio rerio, ZFIN single-gene phenotypes, by affected structure or process

The series of molecular signals initiated by a ligand binding to a nucleotide-binding domain, leucine rich repeat containing receptor (NLR), and ending with the regulation of a downstream cellular process. NLRs are cytoplasmic receptors defined by their tripartite domain architecture that contains: a variable C-terminus, a middle nucleotide-binding domain, and a LRR domain that is variable in the repeats composition and number.

Identifier: GO:0035872
Synonyms: NLR signaling pathway; nucleotide-binding domain leucine-rich repeat containing receptor signaling pathway; nucleotide-binding domain, leucine rich repeat containing receptor signal transduction; nucleotide-binding domain, leucine rich repeat containing receptor signal transduction pathway; nucleotide-binding domain, leucine rich repeat containing receptor signalling pathway
Parent terms: is a cytoplasmic pattern recognition receptor signaling pathway
Aspect: biological process

Genes whose perturbation gives this phenotype (2):
- myo5b (myosin VB): (increased occurrence) myo5b<tt221/tt221> ZDB-PUB-210928-19; (increased occurrence) myo5b<t30835/t30835> ZDB-PUB-210928-19; (increased occurrence) myo5b<t30834/t30834> ZDB-PUB-210928-19
- rhs: (increased occurrence) rhs<t30505/t30505> ZDB-PUB-210928-19
